SORCS2 (Homo sapiens): relations recorded in MSigDB transcription factor motif sets

SORCS2 has its expression controlled by LMO2; MYOD1; TCF3.